Organism: Homo sapiens
Source: Harmonizome dataset CTD Gene-Chemical Interactions
Set type: chemical
Association: gene-chemical associations by manual literature curation
Measurement: association by literature curation

Genes (3058):
AAGAB, AAMDC, ABCA2, ABCA3, ABCA5, ABCB1, ABCB9, ABCC1, ABCC4, ABCF2, ABCG5, ABHD14A, ABHD17A, ABI2, ABLIM2, ABR, ABTB2, ABTB3, ACACA, ACACB, ACAD9, ACADS, ACBD3, ACBD7, ACHE,
ACO1, ACOT4, ACOT6, ACOT7, ACOXL, ACP3, ACRBP, ACSF3, ACSS3, ACTL6A, ACTMAP, ACTN1, ACVR1B, ACVR2A, ACVR2B, ADA2, ADAM2, ADAMTS1, ADAMTS14, ADAMTS15, ADAMTS2, ADAMTS5, ADAMTSL1, ADAMTSL2, ADAMTSL5,
ADAP1, ADCK2, ADCK5, ADCY2, ADCY3, ADCY6, ADCY9, ADCYAP1, ADGRA1, ADGRB1, ADGRD1, ADGRF2P, ADGRG4, ADGRV1, ADIPOQ, ADIPOR2, ADIRF, ADPGK, ADRA1B, ADSS1, AFAP1, AFDN, AFF1, AFG2B, AGAP1,
AGAP2, AGAP3, AGGF1, AGK, AGL, AGPAT1, AGPAT3, AGRN, AGRP, AGTPBP1, AHCY, AHCYL1, AHI1, AHRR, AHSA2P, AHSP, AICDA, AKAP19, AKAP8, AKIRIN1, AKR1B15, AKR1E2, AKR7A2P1, AKT3, ALAD,
ALDH1L2, ALDH3A1, ALDH3B2, ALDH4A1, ALG1, ALG9, ALK, ALKBH7, ALKBH8, ALLC, ALPK3, AMBRA1, AMDHD2, AMER3, AMMECR1, AMOT, AMY2B, ANAPC7, ANGEL1, ANGPT1, ANK1, ANK2, ANKH, ANKLE2, ANKMY1,
ANKRD11, ANKRD24, ANKRD27, ANKRD29, ANKRD33B, ANKRD42, ANKRD55, ANKS1B, ANO6, ANO7, ANPEP, ANTXR1, ANTXR2, ANXA1, ANXA3, ANXA4, AOAH, AOPEP, AP1B1, AP2A1, AP2A2, AP2S1, AP3D1, AP5Z1, APBB3,
APCDD1L, APCS, APEX1, APH1A, APLF, APLP1, APOA4, APOE, APOH, APOL3, APOLD1, APOO, APOOL, APP, APPL1, APRG1, AQP10, AQP3, AQR, ARAP1, ARF1, ARF3, ARFGEF3, ARHGAP10, ARHGAP12,
ARHGAP19, ARHGAP21, ARHGAP23, ARHGAP26, ARHGAP31, ARHGAP45, ARHGAP8, ARHGDIB, ARHGEF10, ARHGEF10L, ARHGEF18, ARHGEF2, ARHGEF25, ARHGEF7, ARID3C, ARL17A, ARL4C, ARPC5L, ARSB, ART3, ART4, ARTN, AS3MT, ASAP1, ASAP2,
ASB18, ASB7, ASB8, ASCC3, ASGR2, ASPDH, ASPH, ASPSCR1, ASTN1, ATAD2, ATAD3B, ATF2, ATF7IP, ATG10, ATG101, ATG4B, ATG7, ATG9B, ATM, ATP11A, ATP11AUN, ATP1A1-AS1, ATP1B3, ATP2A3, ATP2B2,
ATP2C1, ATP5F1B, ATP5F1EP2, ATP6V0D1, ATP6V1B1, ATP6V1C2, ATP6V1E1, ATP6V1E2, ATP8A2, ATP9B, ATPAF1, ATR, ATRIP, ATXN1, ATXN2, ATXN7, AURKA, AXIN1, B3GAT2, B4GALNT4, B9D2, BAALC, BACE1, BACH1, BAIAP2L1,
BANP, BAX, BBS9, BCAR1, BCL11A, BCL2, BCL2L1, BCL2L12, BCL6, BCL7B, BCL9L, BCO2, BCYRN1, BDH2, BDP1, BECN1, BEGAIN, BEND2, BEND3, BEX1, BICD1, BICDL2, BIK, BLCAP, BLOC1S2,
BMAL1, BMI1, BMP2, BMP8A, BMPER, BMPR1A, BMPR2, BORA, BORCS7, BPIFA1, BPNT1, BRCA1, BRD1, BRD8, BRI3BP, BRINP2, BRME1, BRSK2, BSN, BSPH1, BTBD7, BTBD9, BTC, BTN1A1, BTNL2,
BYSL, C10orf53, C10orf55, C11orf58, C14orf180, C17orf67, C19orf12, C19orf25, C1GALT1C1, C1orf105, C1orf122, C1orf174, C1orf198, C1orf210, C1orf35, C1orf56, C1QL2, C1QTNF7, C1QTNF9, C1S, C2CD3, C2orf68, C2orf69, C2orf78, C3orf22,
C3orf70, C5orf47, C5orf52, C6orf118, C6orf132, C6orf136, C9orf152, CA13, CA5B, CA7, CABLES2, CABP7, CACNA1C, CACNA1G, CACNA1H, CACNA2D4, CACNB4, CACNG5, CACNG8, CADM3, CALCOCO2, CALD1, CALHM2, CALHM3, CALHM5,
CALM1, CAMK2A, CAMK2B, CAMKK2, CAMP, CAMSAP1, CAPN10, CAPN11, CAPN5, CAPS2, CARD18, CARMIL1, CARS2, CASKIN1, CASP3, CASP8, CASQ1, CASQ2, CASTOR1, CASZ1, CAT, CBFA2T2, CBFA2T3, CBFB, CBLL1,
CBR4, CBS, CBX4, CBY2, CC2D2A, CCDC106, CCDC137, CCDC144A, CCDC154, CCDC158, CCDC163, CCDC177, CCDC178, CCDC25, CCDC47, CCDC57, CCDC6, CCDC60, CCDC83, CCDC85C, CCDC88B, CCDC88C, CCDC89, CCDC91, CCHCR1,
CCKAR, CCL14, CCL19, CCL20, CCL21, CCL24, CCL28, CCL5, CCN2, CCN3, CCN4, CCND1, CCR1, CCR2, CCR3, CCR4, CCR6, CCR8, CCSER1, CCT8L2, CD109, CD27, CD2AP, CD3E, CD40,
CD40LG, CD58, CD59, CD72, CD80, CD8A, CD9, CDC14B, CDC16, CDC25C, CDC26, CDC42, CDC42BPA, CDC42BPB, CDCA3, CDCA7L, CDCP2, CDH24, CDH26, CDH3, CDH4, CDHR5, CDK19, CDK2, CDK3,
CDK4, CDK5, CDK5RAP1, CDK6, CDKN1B, CDKN1C, CDKN2A, CDRT15, CDYL, CEACAM19, CEBPA, CEBPB, CEBPG, CELA2A, CELF1, CELF4, CELSR3, CENPF, CENPM, CEP104, CEP164, CEP250, CEP350, CEP63, CEP68,
CEP72, CER1, CERK, CERT1, CES4A, CES5A, CFAP141, CFAP263, CFAP299, CFAP54, CFAP65, CFAP74, CFC1, CHAD, CHAF1A, CHCHD2, CHCHD4, CHCT1, CHDH, CHFR, CHID1, CHMP6, CHRM3, CHRNA1, CHRNA4,
CHST12, CIAO3, CIBAR1, CIBAR1P2, CIITA, CINP, CIPC, CIT, CITED2, CKAP4, CLASP1, CLCA1, CLDN1, CLDN18, CLDN4, CLDN7, CLEC12B, CLEC16A, CLEC3B, CLEC4D, CLIC1, CLIC5, CLMN, CLN8, CLNK,
CLPP, CLPTM1L, CLRN3, CLUH, CLXN, CMBL, CMKLR2, CMPK2, CMSS1, CNGA3, CNIH2, CNOT1, CNOT10, CNOT9, CNST, CNTNAP2, COA1, COG1, COL11A2, COL17A1, COL18A1, COL21A1, COL22A1, COL23A1, COL24A1,
COL27A1, COL4A1, COL4A2, COL5A1, COL6A3, COL6A4P2, COQ2, COQ4, CORIN, CORO1A, CORO1B, CORO1C, CORO7, COX10, COX6B1, CPA6, CPEB3, CPLX2, CPNE3, CPNE4, CPNE7, CRACD, CRCP, CREBBP, CRELD1,
CRHR1, CRHR2, CRIM1, CRISP2, CRLF2, CROCC, CROCCP3, CRP, CRTAM, CRTAP, CRYAA, CRYBB1, CRYBB3, CRYGC, CRYL1, CS, CSAD, CSE1L, CSF1, CSMD3, CSNK1D, CSNK1G2, CSPG4, CST13P, CST9,
CTBP1, CTBP1-DT, CTBP2, CTC1, CTCFL, CTDP1, CTDSP2, CTDSPL, CTF1, CTLA4, CTNNB1, CTR9, CTTN, CUL2, CUTA, CUX1, CUX2, CUZD1, CXADR, CXCL1, CXCL16, CXCL8, CXCL9, CXCR3, CXCR4,
CXCR5, CXXC1, CYBA, CYC1, CYCS, CYFIP1, CYMP, CYP11A1, CYP17A1, CYP1A1, CYP1B1, CYP26B1, CYP27A1, CYP2E1, CYP2U1, CYP3A4, CYP46A1, CYP51A1, CYP8B1, CYRIB, D2HGDH, DAXX, DAZAP1, DAZL, DBX1,
DCAF7, DCAF8L2, DCANP1, DCLK2, DCLRE1B, DCPS, DCTN6, DDB2, DDX10, DDX11, DDX19B, DDX27, DDX31, DDX43, DDX52, DECR2, DEF6, DEFB1, DEFB123, DENND1A, DENND2B, DENND2C, DENND3, DGAT1, DGCR6,
DGKD, DHCR7, DHDDS, DHFR, DHODH, DHRS4, DHX32, DHX58, DHX8, DICER1, DIP2C, DIPK2A, DIRC1, DIRC3, DKK3, DKKL1, DLC1, DLG3, DLG5, DLGAP2, DLGAP4, DLK1, DLL3, DMBT1, DMTF1,
DNA2, DNAAF11, DNAH10, DNAH17, DNAH7, DNAH8, DNAI2, DNAJC14, DNAJC16, DNAJC21, DNAJC5, DNAJC6, DNASE2, DND1, DNER, DNM1P35, DNM3, DNMBP, DNMT1, DNMT3A, DNMT3B, DOCK2, DOCK5, DOLPP1, DPP6,
DPP8, DPP9, DPT, DPY19L2P1, DRC8, DRGX, DSC3, DSCR8, DSG1, DUSP14, DUXA, DVL3, DYM, DYNC1H1, DYNC1I2, DYNC2I2, DYNC2LI1, DYNLT4, DYRK1B, DZIP1, E2F1, E2F6, EARS2, ECD, ECHS1,
ECI1, EDA2R, EDAR, EDDM3B, EDF1, EEA1, EED, EEF1AKMT3, EEF1B2, EEF1G, EEF2K, EEFSEC, EEPD1, EFCAB5, EFCAB7, EFCAB8, EFCAB9, EFNA3, EFNA5, EGFL8, EGFLAM, EGFR, EGR2, EHBP1L1, EHD1,
EHMT1, EHMT2, EIF2AK3, EIF2B3, EIF4A2, EIF4ENIF1, EIPR1, ELAC1, ELAC2, ELAVL3, ELL, ELL3, ELOC, EMILIN2, EML2, EMX1, EMX2OS, ENGASE, ENO1, ENO3, ENTPD1, ENTPD6, ENTREP2, EPB41, EPC2,
EPCAM, EPHA1, EPHA10, EPHA2, EPHB2, EPHB3, EPHB4, EPM2AIP1, EPN1, EPS8L2, ERAL1, ERBB4, ERC2, ERCC1, ERCC2, ERCC6L2-AS1, EREG, ERGIC1, ERGIC3, ERI2, ERLIN2, ERMAP, ERN2, ERP29, ESM1,
ESR1, ESRRG, ESYT2, ETFB, ETFDH, ETFRF1, EVA1A, EVI5, EVX1, EVX2, EXD3, EXOC2, EXOC3, EXOC3L2, EXOC4, EXOC6, EXOSC5, EXT1, EXTL1, EYA3, EYA4, EYS, EZH2, EZR, F3,
FAAH, FAAP20, FABP4, FABP6, FADS6, FAF2, FAM107B, FAM133B, FAM149A, FAM161B, FAM162B, FAM171A1, FAM171B, FAM177B, FAM178B, FAM181A-AS1, FAM185A, FAM20C, FAM241A, FAM25A, FAM3A, FAM3B, FAM43A, FAM53A, FAM53B,
FAM53C, FAM9A, FANCA, FANCC, FANCF, FAS, FASN, FAT4, FBF1, FBH1, FBLN2, FBRSL1, FBXL18, FBXL19, FBXL6, FBXL7, FBXL9P, FBXO31, FBXO32, FBXW12, FBXW2, FBXW8, FBXW9, FCAMR, FCF1,
FCHO2, FCHSD2, FCRLB, FCSK, FDXR, FER, FERMT3, FES, FGA, FGD4, FGF1, FGF10, FGF11, FGF12, FGF13, FGF16, FGF17, FGF19, FGF2, FGF23, FGF6, FGF9, FGFBP1, FGFBP3, FGFR1OP2,
FGFR3, FGFRL1, FGGY, FHDC1, FHIP1A, FHIT, FHOD1, FIG4, FIGN, FIP1L1, FKBP9, FKBPL, FLNB, FMN1, FMN2, FMNL3, FNDC3B, FNTA, FOXD3, FOXI2, FOXI3, FOXK1, FOXK2, FOXN3, FOXP1,
FOXP4, FOXR1, FOXRED1, FPR2, FRAT2, FRMD5, FRMPD2, FRZB, FTH1P3, FTL, FTSJ1, FUBP1, FUOM, FURIN, FUT4, FUT8, FXR1, FYB1, FYN, FZD3, FZR1, G6PD, GABARAPL3, GABBR1, GABBR2,
GABRA1, GAD2, GAK, GAL3ST2, GAL3ST4, GALK1, GALK2, GALNT17, GALNT3, GALNT5, GALNT7, GALNT9, GALNTL6, GANAB, GART, GAS2L1, GAS7, GATA4, GATA5, GBP3, GBP6, GCDH, GCH1, GCLC, GCLM,
GCNT4, GDF10, GDI2, GDPD1, GET1, GET4, GFAP, GFI1, GFOD1, GFOD2, GFPT2, GFRA1, GGPS1, GHRL, GIMAP7, GINS2, GJA4, GJA8, GJA9, GJB3, GJB7, GLDN, GLE1, GLI2, GLI3,
GLIPR1, GLIS2, GLS, GMEB2, GMPR, GNAL, GNAO1, GNB1, GNE, GNG7, GNGT1, GNL1, GNL3, GNPDA2, GOLGA2P5, GOLGA3, GOLGA4, GOLPH3, GOT2, GP2, GP9, GPANK1, GPAT4, GPC6, GPCPD1,
GPD2, GPKOW, GPN2, GPR137, GPR137B, GPR148, GPR150, GPR155, GPR180, GPR39, GPR63, GPRIN1, GPRIN3, GPT, GRAMD1A, GRAMD4, GRB10, GRB14, GREB1, GRID2, GRIK3, GRIN2D, GRK5, GRM2, GRM6,
GRPEL1, GRXCR1, GSE1, GSK3B, GSR, GSS, GSTM1, GSTM2, GSTM3, GSTM4, GSTO1, GSTO2, GSTP1, GSTT1, GTF2A1, GTF2F2, GTF2H2C, GTF3C4, GUCY2C, GUK1, GYPA, H1-6, H1-7, H1-8, H2AC13,
H2AC19, H2AC4, H2AC6, H2BC1, H3-3B, H3-4, H4C11, H4C12, H4C5, H4C7, HACD2, HAGHL, HAO2, HAPLN2, HAUS7, HCFC1, HCG18, HCG27, HCRT, HCRTR1, HDAC4, HDAC5, HDDC2, HDGFL1, HDHD5,
HDIP1, HEATR4, HECW1, HEG1, HELZ, HEMGN, HEMK2, HENMT1, HERC2, HERC2P4, HEXIM2, HGD, HGF, HGFAC, HHAT, HIC2, HIF1A, HIGD1A, HIP1, HIPK1, HIPK4, HIVEP3, HJURP, HK1, HLA-C,
HLA-DMB, HLCS, HMGA2, HMGB1P1, HMGB2, HMGXB3, HMOX1, HNRNPA1, HNRNPM, HNRNPR, HOMER1, HOMER3, HOTAIR, HOXB3, HOXB4, HOXD1, HP1BP3, HPCAL1, HRAS, HRG, HSD17B2, HSD17B4, HSD17B7, HSDL1, HSP90AA1,
HSPA12A, HSPA1A, HSPA1B, HSPA1L, HSPA5, HSPA9, HSPD1, HTATSF1, HTR1A, HTR2A, HTR3B, HUS1, HYAL1, IBA57, ICA1, ICAM1, ICAM2, ICAM5, ICE1, IDH1, IDH2, IDH3A, IER3, IFI27L1, IFI27L2,
IFI44L, IFITM1, IFNA1, IFNAR2, IFNG, IFNGR2, IFT122, IFT140, IFT38, IFT46, IFT80, IFT88, IGF1, IGF1R, IGF2BP1, IGFBP3, IGFL4, IGFN1, IGH, IGSF11, IGSF21, IGSF9B, IHH, IKBKB, IKBKE,
IL10, IL10RA, IL12RB1, IL15RA, IL16, IL17A, IL1B, IL1R1, IL1RAP, IL2, IL20RA, IL31, IL38, IL40, IL4R, IL6, IL7R, INCENP, INF2, INHBA, INHBB, INHBC, INPP4A, INPP4B, INPP5A,
INSC, INSIG2, INSL6, INSR, INTS11, INTS14, INTS6, IP6K2, IQCE, IQCF2, IQUB, IRAG1, IRAK4, IRF2BP1, ISL1, ITFG2, ITGA8, ITGAE, ITGAM, ITGB1, ITGB5, ITIH5, ITM2C, ITPR1, ITPR2,
ITPRID1, IVNS1ABP, IWS1, JAG2, JAK2, JAK3, JAKMIP3, JAM2, JCAD, JMJD1C, JMJD6, JOSD1, JPH3, JPT2, JSRP1, JUP, KALRN, KANK2, KANK3, KANSL1, KANSL1L, KANSL2, KAT8, KAZALD1, KAZN,
KCNA10, KCNA3, KCNAB2, KCNB1, KCNC1, KCNE2, KCNE3, KCNG2, KCNJ10, KCNJ5, KCNK15, KCNK18, KCNK5, KCNK7, KCNMA1, KCNQ1, KCNQ2, KCNQ3, KCNQ4, KCNT1, KCTD1, KCTD15, KCTD20, KCTD6, KDM2B,
KDM4B, KDM5C, KEAP1, KIAA0232, KIAA0825, KIAA0930, KIF15, KIF23, KIF26B, KIF4A, KIF6, KIF7, KIFAP3, KIFC1, KIFC3, KIRREL2, KLC1, KLC4, KLF12, KLF13, KLF17, KLHDC1, KLHDC4, KLHDC8A, KLHL1,
KLHL17, KLHL21, KLHL29, KLHL32, KLK4, KPNA1, KPTN, KRT1, KRT18, KRT38, KRT6A, KRT71, KRT74, KRT75, KRTAP9-3, L3MBTL2, LAIR2, LAMB1, LAP3, LAPTM5, LCE2B, LCP1, LCT, LDB1, LDLR,
LDLRAP1, LENG8, LEPR, LGALS7, LGALS9, LHFPL4, LHX8, LIFR, LIG1, LIG3, LIG4, LILRB1, LIMCH1, LIMD1, LIMD2, LINC00240, LINC00261, LINC00305, LINC00473, LINC00482, LINC02878, LINC02914, LINGO3, LIPC, LIPH,
LIPT1, LITAF, LMF1, LMNA, LMNTD2, LMOD2, LNPEP, LNX1, LONP2, LPAR3, LPAR6, LPCAT1, LRCH3, LRCH4, LRMDA, LRP1, LRP4, LRP5, LRP5L, LRP8, LRPPRC, LRRC1, LRRC20, LRRC3B, LRRC56,
LRRC58, LRRC61, LRRC75A, LRRC8B, LRRCC1, LRRIQ4, LRRK1, LRRN1, LRRN2, LSAMP, LSM10, LSM2, LSM4, LSP1, LST1, LTB, LTBP1, LTBP2, LVRN, LY6D, LY86, LY9, LYLDT1, LYPLA1, LYRM1,
LYSMD2, LZTFL1, MACF1, MACIR, MACROH2A1, MAD1L1, MAD2L1, MAEA, MAEL, MAGEL2, MAGI1, MAGI2, MALAT1, MAML2, MAN2A1, MAOA, MAP2, MAP2K5, MAP2K6, MAP3K1, MAP3K4, MAP3K8, MAP4, MAP4K5, MAP7D1,
MAPK1, MAPK14, MAPK3, MAPK7, MAPK8, MAPK9, MAPT, MARCHF1, MARCHF6, MARCHF8, MARK2, MARVELD3, MAST1, MAST4, MASTL, MAT1A, MATN2, MATN3, MAVS, MBD2, MBD3L1, MCF2, MCF2L, MCM3AP-AS1, MCM8,
MCPH1, MDC1, MDH2, MDM2, MDP1, MDS2, ME3, MECOM, MED10, MED12L, MED14, MED16, MED26, MED6, MED9, MEF2C, MEG3, MEGF11, MEGF6, MEGF8, MEI1, MEIS1, METTL21A, METTL22, METTL3,
MFGE8, MFHAS1, MFRP, MGA, MGARP, MGMT, MGRN1, MIA, MIA3, MIB2, MICA, MICALL2, MICB, MID1IP1, MIF, MINDY4, MIR1-1HG, MIR1180, MIR1205, MIR1256, MIR1283-1, MIR1307, MIR138-2, MIR141, MIR1910,
MIR1915HG, MIR2052, MIR320B1, MIR3667HG, MIR372, MIR519A1, MIR525, MIR527, MIR548B, MIR548H4, MIR548N, MIR580, MIR646HG, MIR7-3HG, MIR9-3, MIR940, MISO1, MISP, MKLN1, MLC1, MLEC, MLF2, MLLT1, MLLT10, MLLT6,
MMADHC, MMEL1, MMP16, MMP17, MMP19, MMP2, MMP27, MMP28, MMP9, MNMIP1, MOB2, MOG, MORC4, MORN3, MOSMO, MPG, MPHOSPH10, MPO, MPP7, MPV17L, MRAP, MRPL16, MRPS17, MRPS31, MSH5,
MSI2, MSL1, MSRA, MT-CO2, MT-ND4, MT1A, MT1M, MT3, MTA1, MTA3, MTCL2, MTF2, MTFP1, MTHFD1L, MTHFR, MTIF2, MTMR12, MTMR9, MTOR, MTRR, MTUS2, MUC1, MUC6, MUL1, MUM1,
MUTYH, MVB12A, MVP, MXRA7, MYBPC1, MYCBPAP, MYD88, MYH1, MYH10, MYH11, MYH13, MYH14, MYH3, MYH7B, MYL1, MYL11, MYL3, MYL4, MYL9, MYO18A, MYO1A, MYO1D, MYO1E, MYO3B, MYO5A,
MYO5C, MYO7A, MYO9B, MYOCD, MYOZ3, MYRF, MYRIP, MYT1L, MZF1, N4BP2L1, NAA20, NAA35, NADK, NADK2, NALF1, NAP1L4, NAPSB, NARS2, NAT10, NAV2, NAXD, NBL1, NBPF1, NCAM1, NCLN,
NCOR2, NDC80, NDEL1, NDUFB11, NDUFS3, NEBL, NECAB3, NECTIN3, NECTIN4, NEDD4, NEDD4L, NEIL1, NEIL2, NEK4, NEU1, NEURL4, NEUROD1, NEUROG1, NFASC, NFATC1, NFATC2, NFE2L2, NFIC, NFIX, NFKBIA,
NFKBIZ, NFRKB, NFYA, NGDN, NGEF, NHERF4, NHP2, NHSL2, NHSL3, NIBAN2, NID1, NINJ2, NIPSNAP3B, NKAIN2, NKD1, NKD2, NKTR, NLGN1, NLK, NLRC3, NLRC4, NLRC5, NLRP12, NLRP3, NLRP7,
NME1-NME2, NMT2, NOBOX, NOC2L, NOMO2, NOP14-AS1, NOS1AP, NOS2, NOS3, NOSTRIN, NOTCH2, NOTCH4, NOX1, NPHP4, NPM1, NPNT, NPRL3, NPTX2, NQO1, NR1H3, NR2E1, NR3C1, NR5A2, NRBF2, NRCAM,
NRF1, NRG1, NRG2, NRG3, NRP2, NRTN, NRXN1, NRXN2, NSD2, NSD3, NSMCE3, NSUN2, NSUN3, NSUN4, NT5C2, NT5DC3, NT5M, NTF3, NTRK1, NTRK3, NUAK1, NUAK2, NUB1, NUBPL, NUCKS1,
NUCLEOLIN, NUDCD1, NUDT6, NUP93, NUTF2, NVL, NWD1, NXN, NXNL2, OAZ3, OBI1, OBSCN, OCA2, OCLN, OCRL, ODAD1, OGG1, OLAH, OLFM1, OLFML1, OMP, OPCML, OPN5, OPTN, OR10G7,
OR10V1, OR11A1, OR1A2, OR1M1, OR2A12, OR2J2, OR2L3, OR4D6, OR52B2, OR52H1, OR52W1, OR5A2, OR5V1, OR5W2, OR6F1, OR6P1, OR7A10, OR7E24, OR8H1, OR8I2, ORAI2, ORC4, ORMDL3, OSBPL5, OSCP1,
OSGEP, OSGEPL1, OTOF, OTOP1, OTX1, OXCT1, P2RX4, P4HB, PABPC1, PABPC1L, PACRG, PACSIN1, PAG1, PAICS, PAIP2, PAK2, PALM2AKAP2, PALS1, PANK2, PAOX, PAPOLA, PAQR6, PARD3, PARD6G, PARL,
PARP1, PARP11, PARP12, PARVB, PATE2, PAX1, PBLD, PBX2, PBX4, PCBP2, PCBP3, PCDH15, PCDH9, PCDHGA4, PCED1B, PCF11, PCGF3, PCK1, PCLO, PCNA, PCNT, PCNX1, PCOTH, PCSK6, PCYT2,
PDCD10, PDCD2L, PDE4D, PDE4DIP, PDE6A, PDE6B, PDE6D, PDE7A, PDE7B, PDE8A, PDF, PDGFC, PDGFD, PDIA3, PDIA6, PDLIM1, PDLIM3, PDPR, PDZD2, PEA15, PECAM1, PEDS1, PELI2, PEX14, PEX19,
PEX5, PF4, PFAS, PFDN2, PFDN5, PFKFB3, PGAP2, PGAP6, PGBDF, PGK1, PGLYRP2, PGP, PGS1, PHC2, PHF20L1, PHF23, PHYH, PI4KA, PIAS1, PIBF1, PICK1, PIEZO1, PIGB, PIGG, PIGV,
PIK3C2G, PIK3R3, PIN4, PIP4K2A, PIP5K1A, PIPOX, PITHD1, PITPNC1, PITPNM2, PKD1, PKDREJ, PKIA, PKIB, PKLR, PKM, PKN1, PKNOX2, PLA2G2C, PLA2G4C, PLA2G4D, PLA2G6, PLAGL1, PLCD1, PLCE1, PLCG1,
PLD1, PLEC, PLEKHA5, PLEKHA6, PLEKHG3, PLEKHG6, PLEKHJ1, PLG, PLOD1, PLOD3, PLPP3, PLS1, PLTP, PLXNA2, PLXNB2, PLXNC1, PMF1, PML, PMVK, PNKP, PNMA1, PNO1, PNP, PNPLA6, PNPLA7,
PODN, POFUT2, POLB, POLD1, POLG, POLN, POLR1D, POLR2G, POLR2H, POLR3B, POLR3D, POM121, PON1, PON2, POTEF, POU2AF2, POU5F1, PPAN, PPARG, PPARGC1A, PPARGC1B, PPFIA1, PPFIA3, PPFIA4, PPFIBP2,
PPHLN1, PPID, PPIL2, PPM1D, PPM1G, PPP1R10, PPP1R13B, PPP1R13L, PPP1R14A, PPP1R14C, PPP1R16B, PPP2CB, PPP2R3A, PPP2R5C, PPP5C, PPT2, PPTC7, PRAMEF20, PRAMEF22, PRDM15, PRDM16, PRDM6, PRDX1, PRDX2, PRDX5,
PREPL, PRKACG, PRKAG1, PRKAG2, PRKAR1B, PRKAR2B, PRKCA, PRKCB, PRKCE, PRKCQ, PRKCZ, PRKD1, PRKDC, PRKN, PRKRA, PRL, PRMT2IP, PRMT6, PRMT8, PROCR, PROM2, PROZ, PRPF31, PRR16, PRR5-ARHGAP8,
PRR5L, PRRC2A, PRRC2B, PRRG1, PRRT1, PRSS8, PRTFDC1, PSD3, PSEN1, PSG9, PSMA3, PSMB6, PSMC2, PSMD1, PSMD8, PSME1, PSME2, PSORS1C1, PSPN, PTCH1, PTGES2, PTGR3, PTGS2, PTH, PTH1R,
PTHLH, PTK2, PTK2B, PTP4A1, PTPN22, PTPN6, PTPN9, PTPRE, PTPRG, PTPRJ, PTPRN2, PTPRS, PTPRU, PTTG2, PTX3, PTX4, PUF60, PUM1, PUS1, PVT1, PYROXD2, PYY, QKI, QRICH2, QTGAL,
QTRT1, QTRT2, R3HDM2, RAB11FIP2, RAB11FIP3, RAB27A, RAB2A, RAB34, RAB37, RAB3C, RAB40C, RABGAP1L, RABL6, RACK1, RAD51, RAD54L, RADIL, RADX, RALGAPA2, RALGPS1, RALYL, RAMP1, RAP1A, RAP1GAP2, RAPGEF1,
RAPGEF6, RASA2, RASA3, RASAL1, RASAL2, RASGEF1C, RASGRP3, RASIP1, RASSF1, RASSF6, RBFOX3, RBM12B, RBM19, RBM33, RBM38, RBM42, RBM44, RBM45, RBM47, RBM4B, RBM5, RBPJ, RBPMS, RCBTB1, RCC2,
RCCD1, RCHY1, RD3, RDH14, RECQL, REEP3, REG1CP, REG3G, REG4, RELCH, RERE, RET, RETREG3, RFC1, RFLNA, RFNG, RFX5, RGL2, RGMA, RGMB, RGPD2, RGS17, RGS5, RGS7, RGS8,
RGSL1, RHBDD1, RHBDD3, RHEBL1, RHOBTB1, RHOG, RHOJ, RHOXF1, RIC3, RIC8A, RIMBP2, RIN1, RINT1, RIOK3, RIPK3, RIPOR1, RMND5B, RNASE13, RNASE9, RNASEH2B, RNASEL, RNF125, RNF130, RNF157, RNF170,
RNF175, RNF180, RNF186, RNF187, RNF19A, RNF213, RNF216, RNF220, RNF34, RNF4, RNF44, RNF5P1, RNF7, RNF8, RNFT2, RNPS1, RO60, ROBO1, ROBO3, ROBO4, ROCK1, ROR1, RORA, RPA1, RPA3,
RPE65, RPF1, RPL13AP5, RPL23AP82, RPL29P2, RPL3, RPL30, RPL31, RPL32, RPL36, RPL41, RPL7, RPS10, RPS15AP10, RPS6KA2, RPTOR, RPUSD3, RREB1, RRN3, RRN3P3, RSPH9, RSPO4, RTKN, RTN1, RTN4R,
RUFY1, RUFY2, RUNX2, RUNX3, RUSF1, RWDD1, RXRB, RYR2, RYR3, S100A11, S100A12, S100A13, S100A7A, S100PBP, S100Z, S1PR1, SAAL1, SACK1D, SACK1H, SAMD3, SAP25, SART1, SART3, SBF1, SBF2,
SBK2, SBNO2, SCAMP5, SCAP, SCAPER, SCARA5, SCARB1, SCARF1, SCARF2, SCARNA20, SCARNA6, SCGN, SCHIP1, SCN1A, SCNM1, SCNN1A, SCNN1G, SCO1, SCRIB, SCRN2, SCUBE2, SCUBE3, SDC1, SDHA, SDHAF3,
SDHB, SDK1, SEC14L4, SEC23B, SEC61A1, SECISBP2, SELENOW, SEMA3A, SEMA4B, SEMA4C, SEMA5A, SENP1, SEPTIN11, SEPTIN12, SEPTIN8, SERAC1, SERGEF, SERPINH1, SERTAD4, SET, SETD1B, SETD3, SF3B4, SFRP2, SFRP4,
SFRP5, SGCE, SGK2, SGK3, SGMS1, SGO2, SGSH, SH2B1, SH2B2, SH3KBP1, SH3RF1, SH3RF3, SHANK2, SHANK3, SHC2, SHISA3, SHISA9, SHMT1, SHROOM3, SIAH2, SIK2, SIK3, SIL1, SIPA1L3, SKA1,
SKI, SKIC2, SKIC3, SKP2, SLC10A4, SLC12A3, SLC12A7, SLC13A3, SLC13A4, SLC16A14, SLC17A1, SLC19A1, SLC1A5, SLC20A2, SLC22A11, SLC22A12, SLC22A13, SLC22A17, SLC22A23, SLC23A2, SLC24A4, SLC24A5, SLC25A17, SLC25A19, SLC25A20,
SLC25A24, SLC25A25, SLC25A29, SLC25A33, SLC25A34, SLC25A36, SLC25A46, SLC26A11, SLC28A2, SLC29A1, SLC29A2, SLC2A5, SLC2A7, SLC2A9, SLC30A3, SLC30A5, SLC30A6, SLC32A1, SLC34A2, SLC38A10, SLC39A11, SLC39A4, SLC39A9, SLC3A2, SLC43A1,
SLC44A2, SLC45A1, SLC45A4, SLC47A1, SLC49A3, SLC4A2, SLC4A4, SLC4A5, SLC66A1, SLC67A1, SLC67A2, SLC68A1, SLC6A19, SLC6A20, SLC6A6, SLC6A9, SLC71A2, SLC7A11, SLC7A14, SLC7A5, SLC7A8, SLC8A1, SLC9A1, SLC9A3, SLC9A7,
SLCO1B1, SLCO1B3, SLCO2B1, SLCO3A1, SLF1, SLIT3, SLMAP, SMAD1, SMAD4, SMAD5, SMAD7, SMAD9, SMARCA4, SMCR8, SMN2, SMNDC1, SMPD4, SMPDL3B, SMTNL2, SMURF1, SMYD3, SMYD5, SNCA, SND1, SNHG14,
SNHG28, SNHG32, SNIP1, SNORA2A, SNORA69, SNORA70B, SNORA71E, SNORD109B, SNORD115-11, SNORD115-15, SNORD115-5, SNORD115-6, SNORD41, SNORD7, SNTB1, SNTG1, SNTG2, SNX15, SNX32, SNX8, SOD1, SOD2, SOHLH1, SORBS1, SORCS2,
SORL1, SP100, SP110, SP8, SPACDR, SPARC, SPARCL1, SPATA2, SPATA20, SPATA31F2P, SPC25, SPDYC, SPEG, SPEN, SPG7, SPHK1, SPIC, SPICE1, SPIDR, SPIN2B, SPINK1, SPINK13, SPIRE2, SPMIP7, SPMIP8,
SPPL2B, SPRR3, SPRY2, SPRYD3, SPSB3, SPSB4, SPTBN1, SPTBN2, SQSTM1, SRC, SREBF1, SRGAP1, SRI, SRPK2, SRRM2, SRRM3, SRSF11, SSMEM1, SSU72, SSX9P, ST20, ST20-AS1, ST3GAL1, ST3GAL2, ST3GAL3,
ST3GAL5, ST6GALNAC5, ST7L, ST8SIA5, STAC3, STARD4, STARD7, STAT3, STBD1, STEAP3, STIM2, STING1, STK11, STK17B, STK38L, STK39, STK40, STMN3, STRIP2, STRN4, STX10, STX12, STX1A, STX3, SUCLA2,
SUCLG1, SUGT1P1, SULF1, SULT2B1, SULT6B1, SUMO1P1, SUMO3, SUPT6H, SUZ12, SV2C, SVIL, SWT1, SYCE2, SYCP1, SYCP3, SYDE2, SYNE1, SYNE3, SYNGR1, SYNM, SYNPO, SYNPO2L, SYPL1, SYT12, SYT3,
SYT5, SYT7, SYVN1, TAB2, TAC3, TAC4, TACC2, TACC3, TACO1, TAF15, TAF1L, TAF4, TAF6, TAF7, TAFA5, TAL2, TANC2, TAP2, TAPBP, TARBP1, TARM1, TAS1R1, TAS2R31, TASOR, TBC1D14,
TBC1D16, TBC1D22A, TBC1D24, TBC1D2B, TBCD, TBCK, TBL1XR1, TBL3, TBX2, TBXA2R, TBXT, TCEA2, TCEA3, TCEAL2, TCF12, TCF3, TCIRG1, TCL6, TCOF1, TDRD9, TEAD1, TEAD3, TECPR2, TECR, TEKT5,
TELO2, TERB1, TERT, TET2, TEX14, TEX264, TEX55, TFAM, TFAMP1, TFB1M, TFDP3, TG, TGFA, TGFB1, TGFB3, TGFBI, TGFBR2, TGM3, TH, THAP3, THEM5, THG1L, THNSL2, THRB, THSD4,
THSD7B, TIAL1, TIFA, TIMM10, TIMM44, TIMM8B, TIMP2, TJAP1, TJP3, TKT, TKTL2, TLCD5, TLDC2, TLE2, TLE3, TM2D1, TM4SF19, TM6SF1, TMCC2, TMEFF2, TMEM101, TMEM106C, TMEM115, TMEM116, TMEM132C,
TMEM135, TMEM161A, TMEM168, TMEM181, TMEM184A, TMEM201, TMEM214, TMEM218, TMEM248, TMEM263, TMEM270, TMEM273, TMEM31, TMEM59L, TMEM63B, TMEM63C, TMEM80, TMEM86A, TMEM86B, TMUB1, TNC, TNF, TNFAIP8, TNFRSF10D, TNFRSF11A,
TNFRSF12A, TNFRSF13C, TNFRSF17, TNFRSF19, TNFRSF1B, TNFSF10, TNFSF12, TNFSF13B, TNFSF15, TNK2, TNNC2, TNNI2, TNNT2, TNP2, TNRC18, TNS1, TNXB, TOLLIP, TOMM6, TONSL, TOP2B, TOPAZ1, TOX2, TP53, TP73,
TPBG, TPCN1, TPCN2, TPH1, TPK1, TPM3, TPMT, TPPP2, TPPP3, TRA2B, TRABD2A, TRAF3, TRAF3IP3, TRAF6, TRANK1, TRAPPC9, TRHDE, TRIAP1, TRIB1, TRIM10, TRIM15, TRIM22, TRIM24, TRIM26, TRIM31,
TRIM33, TRIM36, TRIM39, TRIM40, TRIM44, TRIM47, TRIM51, TRIM54, TRIM6, TRIM60, TRIM65, TRIM78P, TRIM9, TRIP4, TRIT1, TRMT9B, TRNP1, TROAP, TRPM2, TRRAP, TSBP1, TSC2, TSC22D4, TSEN54, TSHZ1,
TSLP, TSNARE1, TSPAN12, TSPAN13, TSPAN14, TSPAN16, TSPAN5, TSR1, TTC12, TTC23, TTC28, TTLL12, TTPAL, TTR, TUBA4A, TUBA8, TUBB, TUBB1, TUBB2B, TUBB4B, TUBB6, TUBGCP3, TULP1, TULP2, TUSC3,
TWIST1, TXLNB, TXN2, TXNIP, TXNRD1, TYSND1, TYW2, U2AF2, UAP1, UBA52, UBD, UBE2E2, UBE2I, UBE2J2, UBE2K, UBE2S, UBE2V1, UBE3C, UBLCP1, UBP1, UBQLN4, UBQLNL, UBR2, UBXN10, UBXN11,
UCN3, UGGT1, UGGT2, UGT2A3, ULK1, UMPS, UNC5B, UNCX, UNKL, UPF1, UPF3A, UPF3B, UPP1, UPP2, UQCC4, UQCC6, UQCRC1, USF3, USP20, USP32, USP36, USP40, USP43, USP45, USP47,
USP5, USP7, UVRAG, VAC14, VAMP3, VAPA, VARS1, VARS2, VAT1, VAV2, VAV3, VAX2, VCAM1, VCL, VCPIP1, VEGFB, VENTXP7, VGLL4, VHL, VIRMA, VNN2, VPS13B, VPS13C, VPS13D, VPS26B,
VPS52, VPS54, VPS72, VSTM2A, VTI1A, VWA1, VWA2, VWA3B, VWA8, VWF, WARS2, WASH2P, WDFY2, WDFY3, WDR11, WDR19, WDR20, WDR26, WDR27, WDR36, WDR37, WDR47, WDR48, WDR49, WDR5,
WDR55, WDR59, WDR6, WDR72, WDR81, WDR82, WDR87, WDR88, WDR90, WDR97, WFDC1, WFDC11, WFDC2, WHAMMP3, WIPF1, WIPF3, WIZ, WLS, WNK1, WNT11, WNT16, WNT2B, WNT3A, WNT8A, WWOX,
WWTR1, XDH, XKR4, XPO4, XRCC1, XRCC3, XRCC4, XRCC5, XYLT1, XYLT2, YES1, YIPF1, YIPF3, YJU2, YKT6, YWHAE, YWHAG, ZBTB20, ZBTB22, ZBTB25, ZBTB4, ZBTB44, ZBTB45, ZBTB46, ZBTB49,
ZBTB7A, ZBTB8A, ZC3H12A, ZC3H3, ZC3H4, ZC3H6, ZCCHC14, ZDHHC11, ZDHHC14, ZDHHC3, ZDHHC5, ZDHHC7, ZEB1, ZFAND3, ZFAS1, ZFAT, ZFHX4, ZFP41, ZFPM1, ZFR, ZFR2, ZFTRAF1, ZFYVE1, ZFYVE28, ZHX2,
ZMIZ1, ZNF10, ZNF133, ZNF143, ZNF146, ZNF169, ZNF195, ZNF197, ZNF2, ZNF211, ZNF212, ZNF217, ZNF229, ZNF236, ZNF248, ZNF254, ZNF276, ZNF280C, ZNF311, ZNF321P, ZNF322P1, ZNF324, ZNF324B, ZNF326, ZNF343,
ZNF346, ZNF365, ZNF366, ZNF384, ZNF385B, ZNF414, ZNF417, ZNF419, ZNF429, ZNF436, ZNF444, ZNF445, ZNF486, ZNF512, ZNF512B, ZNF516, ZNF517, ZNF527, ZNF551, ZNF552, ZNF560, ZNF562, ZNF574, ZNF587, ZNF594,
ZNF598, ZNF605, ZNF606, ZNF608, ZNF609, ZNF610, ZNF611, ZNF627, ZNF648, ZNF655, ZNF660, ZNF665, ZNF677, ZNF684, ZNF689, ZNF692, ZNF70, ZNF713, ZNF721, ZNF76, ZNF777, ZNF781, ZNF787, ZNF821, ZNF827,
ZNF837, ZNF845, ZNF876P, ZNHIT3, ZNRF4, ZP3, ZSCAN10, ZSWIM4

Set: Arsenic
A pnictogen that has formula As. (Chemical Entities of Biological Interest Ontology, CHEBI_27563)
Link: http://ctdbase.org/detail.go?type=chem&acc=D001151
